# Revesz syndrome

Organism: Rattus norvegicus
Source: Rat Genome Database disease ontology annotations
Evidence codes: ISO sequence orthology

A dyskeratosis congenita that has material basis in a mutation of the TINF2 gene on chromosome 14q12.

Genes annotated directly (1):
- Tinf2 (TERF1 interacting nuclear factor 2): ISO from OMIM; ISO from ClinVar PMID:17576681; ISO from CTD PMID:18252230

Identifier: DOID:0070026
Synonyms: DKCA5; dyskeratosis congenita, autosomal dominant 5; exudative retinopathy with bone marrow failure; Revesz Debuse syndrome
Parent terms: is a syndrome; is a Autosomal Dominant Dyskeratosis Congenita; is a Metabolic Bone Diseases
